Organism: Schizosaccharomyces pombe
Source: Gene Ontology annotations
Aspect: biological process
Evidence codes: EXP inferred from experiment; IEA electronic annotation; IMP mutant phenotype

Genes annotated directly (3):
- ned1 (lipin, phosphatidate phosphatase Ned1): involved in, IMP PMID:12376568
- sey1 (GTP-binding protein Sey1): involved in, IMP PMID:32023460; IEA
- yop1 (ER membrane protein DP1/Yop1): involved in, EXP PMID:37553386

Further genes annotated to more specific terms (33):
ice2, get1, get4, emc10, sec61, scs2, SPOM_SPBC2G5.01, scs22, shr3, emc1, snd301, snd2, emc3, emc6, snd302, sbh1, get3, emc7, sec6102, sss1, oca3, SPOM_SPBP4H10.12, rtn1, lnp1, tcb3,
hva22, emc5, sgt2, tts1, emc4, get2, tcb1, pat10

GO term: endoplasmic reticulum organization
A process that is carried out at the cellular level which results in the assembly, arrangement of constituent parts, or disassembly of the endoplasmic reticulum.
Identifier: GO:0007029
Synonyms: endoplasmic reticulum organisation; ER organisation
Parent terms: is a organelle organization; part of endomembrane system organization
Child terms with annotated genes: endoplasmic reticulum membrane fusion (1); protein insertion into ER membrane (24); endoplasmic reticulum localization (2); endoplasmic reticulum tubular network organization (5); endoplasmic reticulum membrane organization (12)
